Gene list: sprouting angiogenesis
Species: Homo sapiens
Database: Harmonizome dataset GO Biological Process Annotations 2023
Description: The extension of new blood vessels from existing capillaries into avascular tissues resulting from the proliferation of blood vessel endothelial cells. (Gene Ontology, GO_0002040)
Link: http://amigo.geneontology.org/amigo/term/GO_0002040
Set type: biological process
Association: gene-biological process associations from curated gene annotations
Measurement: association by literature curation

Genes (53):
ACVRL1, ADGRA2, ADTRP, AKT1, ANGPT1, BMP4, BMPER, CCBE1, CDH13, CRIPTO, DLL1, E2F7, E2F8, EFNB2, EGR3, ENG, EPHB4, ESM1, FGF2, FLT4, GPLD1, GREM1, ITGB1BP1, JMJD6, KDR,
LOXL2, MIA3, NAXE, NELL1, NR4A1, NRARP, OTULIN, PARVA, PGF, PIK3R3, PTK2B, RAMP2, RECK, RNF213, ROBO1, RSPO3, SEMA3E, SEMA5A, SLIT2, SRF, TEK, TGFB1, THBS1, VEGFA, VEGFB,
VEGFC, VEGFD, YJEFN3
